Organism: Homo sapiens
Source: Rat Genome Database disease ontology annotations
Evidence codes: IAGP association of genotype and phenotype

Genes annotated directly (1):
- SPTLC1 (serine palmitoyltransferase long chain base subunit 1): IAGP from ClinVar; IAGP from OMIM; IAGP from ClinVar PMID:11242114; 2 more

Disease: juvenile amyotrophic lateral sclerosis type 27
An amyotrophic lateral sclerosis that is characterized by early childhood-onset lower extremity spasticity manifesting as toe walking and gait abnormalities, followed by progressive lower motor neuron-mediated weakness without sensory signs or symptoms and that has material basis in heterozygous mutation in the SPTLC1 gene on chromosome 9q22.
Identifier: DOID:0081381
Synonyms: ALS27; AMYOTROPHIC LATERAL SCLEROSIS 27, JUVENILE; amyotrophic lateral sclerosis type 27
Parent terms: is a autosomal dominant disease; is a Juvenile Amyotrophic Lateral Sclerosis
